hydrogen peroxide channel activity
Mus musculus, Gene Ontology annotations

Enables the energy-independent facilitated diffusion of H2O2 through a transmembrane aqueous pore or channel.

Identifier: GO:0140070
Parent terms: is a channel activity
Aspect: molecular function
Evidence codes: IEA electronic annotation; IMP mutant phenotype; ISO sequence orthology

Genes annotated directly (3):
- Aqp1 (aquaporin 1): enables, IEA; ISO
- Aqp11 (aquaporin 11): enables, IEA; ISO
- Aqp9 (aquaporin 9): enables, IMP PMID:26837049; IEA; ISO
